Gene set: mtorc2
Species: Homo sapiens
Database: Harmonizome dataset GeneRIF Biological Term Annotations
Set type: biological term
Association: gene-biological term associations from literature-supported statements describing functions of genes
Measurement: association by literature curation

Genes (43):
PINK1 INS CHUK SGK1 RICTOR NFKB1 MYC TSC1 PREX1 MTOR AR RHOA TELO2 IKBKB PRR5 HIF1A RPS6KB1 TSC22D3 ARHGEF3 MDM2 VEGFA TNF TNFSF10 CFLAR CCDC28B
FOXO1 RAPGEF3 MAPKAP1 CD40 SESN1 OAZ1 PTEN TSC2 TTI1 RPTOR SLC1A5 ZFP36 CYBB EPAS1 CRTC2 AKT1 PRR5L FOXO3
